Decreased Aggression Towards Mice MP:0003863
Mus musculus, Enrichr library MGI Mammalian Phenotype Level 4 2024

Set type: genes associated with a phenotype
Resource: http://www.informatics.jax.org/

Genes (21):
Esr1, Fmr1, En2, Dyrk1a, Rgs4, Bbs4, Zic2, Hdac4, Gtf2ird1, Grin1, Slitrk4, Ophn1, Syn3, Arx, Gdi1, Chst3, Myt1l, Mag, Arhgap32, Nlgn1, Bbs1
